Organism: Homo sapiens
Source: miEAA, miRPathDB GO Biological process mature

microRNAs (8):
hsa-miR-4467, hsa-miR-1179, hsa-miR-205-5p, hsa-miR-127-3p, hsa-miR-21-5p, hsa-miR-153-3p, hsa-miR-4761-3p, hsa-miR-378a-3p

microRNA set: negative regulation of lymphocyte differentiation
